Zimmerman Laband syndrome
Homo sapiens, DisGeNET, all sources

UMLS: C0796013
Class: Disease or Syndrome

Score 0.3 or more (3):
ATP6V1B2, KCNH1, KCNN3

Score below 0.1, mostly text-mined (5):
WNT5A, CACNA2D3, ERC2, KCNK4, LRTM1
